Organism: Macaca mulatta
Source: Gene Ontology annotations
Aspect: biological process
Evidence codes: IEA electronic annotation

Genes annotated directly: involved in, IEA (5):
EPS8L3, CLOCK, PER1, NIPBL, BMAL1

Further genes annotated to more specific terms (13):
TERT TRPV3 PKP3 TGFB2 TRADD WNT5A TSKU FERMT1 CDH3 NUMA1 FOXN1 TNF HPSE

GO term: regulation of hair cycle
Any process that modulates the frequency, rate or extent of the cyclical phases of growth (anagen), regression (catagen), quiescence (telogen), and shedding (exogen) in the life of a hair.
Identifier: GO:0042634
Parent terms: is a regulation of multicellular organismal process
Regulates: regulates hair cycle
Child terms with annotated genes: positive regulation of hair cycle (2); negative regulation of hair cycle (1); regulation of hair follicle development (10)
